# Unifocal sporadic venous malformation

Organism: Homo sapiens
Source: Orphanet rare diseases and associated genes

Associated genes (2):
- PIK3CA (phosphatidylinositol-4,5-bisphosphate 3-kinase catalytic subunit alpha): disease-causing somatic mutation(s), PMID:26637981
- TEK (TEK receptor tyrosine kinase): disease-causing somatic mutation(s), PMID:26637981

Identifier: ORPHA:714785
Parent terms: is a Unifocal peripheral venous malformation
